Organism: Homo sapiens
Source: Enrichr library CellMarker Augmented 2021
Set type: marker genes of a cell type
Resource: http://biocc.hrbmu.edu.cn/CellMarker/

Genes (98):
A2M, ABCA6, ACSM5, ADAMDEC1, ADAP2, ADH1B, ALPK1, ANXA4, APOL6, ATG7, C1QA, C1QB, C1QC, C2, C3, CCL18, CCR1, CD14, CD163, CD209, CD302, CD36, CD68, CD84, CD93,
CFLAR, CHI3L1, CLEC5A, CLEC7A, CLN5, CPM, CPQ, CSF1R, CSF2RA, CTSS, CYBB, DDX60L, DPYD, FCER1G, FCGR2A, FCGR2B, FCGR3A, FGD2, FGL2, FOLR2, FPR3, GPNMB, GPR34, HAVCR2, HLA-DQA1,
HLA-DRA, HNMT, HSD11B1, IGSF6, IL6R, IRAK3, ITGAX, KMO, KYNU, LAIR1, LILRB4, LILRB5, MARCO, MGLL, MPEG1, MR1, MRC1, MS4A14, MS4A4A, MS4A6A, MS4A7, MSR1, NABP1, NPL, P2RX7,
PECAM1, PLD1, RASGRP3, SDS, SGK1, SGK3, SIGLEC1, SIGLEC9, SLAMF8, SLCO2B1, SOD2, SP100, SUCNR1, TFEC, TLR2, TMEM176A, TMEM176B, TREM2, TRIM38, TYROBP, VSIG4, XAF1, ZNF366

Set: Alveolar Epithelial Progenitor cell:Embryonic Stem Cell
